Organism: Homo sapiens
Source: Enrichr library huMAP
Set type: proteins that physically interact with the named protein or belong to its complex
Resource: http://proteincomplexes.org/

Genes (20):
RPL11, STAU2, RPS15A, RPL3, TENT4B, NOP56, RPL21, DKC1, PES1, LYAR, LARP7, FYTTD1, RPL27A, RPS9, MPHOSPH10, RPLP2, MYBBP1A, RPL30, DHX30, RPF2

Gene set: EBNA1BP2
